Organism: Mus musculus
Source: MSigDB 2026.2.Mm, Mammalian Phenotype Ontology

Members (9):
- Ednra (endothelin receptor type A)
- Trps1 (transcriptional repressor GATA binding 1)
- Cacna1s (calcium channel, voltage-dependent, L type, alpha 1S subunit)
- Tgfb2 (transforming growth factor, beta 2)
- Gsc (goosecoid homeobox)
- Ptch1 (patched 1)
- Zic3 (zinc finger protein of the cerebellum 3)
- Prkra (protein kinase, interferon inducible double stranded RNA dependent activator)
- Zeb1 (zinc finger E-box binding homeobox 1)

Gene list: MP_SMALL_MANDIBULAR_CORONOID_PROCESS
reduced size of the thin, flattened, triangular eminence that arises from the upper surface of the mandibular ramus (perpendicular portion)
Exact source: MP:0030283
